# negative regulation of BMP signaling pathway

Organism: Danio rerio
Source: Gene Ontology annotations
Aspect: biological process
Evidence codes: IBA biological aspect of ancestor; IDA direct assay; IEA electronic annotation; IGI genetic interaction; IMP mutant phenotype; ISS sequence or structural similarity

Any process that stops, prevents, or reduces the frequency, rate or extent of the BMP signaling pathway.

Genes annotated directly (13):
- rargb (retinoic acid receptor, gamma b): acts upstream of or within, IMP PMID:22982668
- zmynd11 (zinc finger, MYND-type containing 11): acts upstream of or within, IDA PMID:16456708
- nog3 (noggin 3): acts upstream of or within, IMP PMID:10491267; IMP PMID:9882485 | involved in, IEA; IBA
- smad6a (SMAD family member 6a): acts upstream of or within, IMP PMID:22247485
- atl1 (atlastin GTPase 1): acts upstream of or within, IDA PMID:20935645
- ldb2a (LIM domain binding 2a): acts upstream of or within, IMP PMID:25665164
- nog2 (noggin 2): acts upstream of or within, IMP PMID:10491267 | involved in, IEA; IBA
- nog1 (noggin 1): acts upstream of or within, IMP PMID:10491267 | involved in, IEA; IBA
- scube2 (signal peptide, CUB domain, EGF-like 2): acts upstream of or within, IGI with gdf6a PMID:15753045
- nup62l (nucleoporin 62 like): acts upstream of or within, IMP PMID:25605329
- pnpla6 (patatin-like phospholipase domain containing 6): acts upstream of or within, IMP PMID:22996643
- tmem53 (transmembrane protein 53): involved in, ISS
- chrd (chordin): acts upstream of or within, IGI with ZFIN:ZDB-MRPHLNO-050228-1 PMID:15572152; IDA PMID:16959242; IMP PMID:18194657; IGI with ZFIN:ZDB-MRPHLNO-050221-6, ZFIN:ZDB-MRPHLNO-050419-1 PMID:21558420 | involved in, IBA

Genes annotated directly: involved in, IBA (6):
- gpr155a (G protein-coupled receptor 155a)
- si:dkey-283b1.7 (si:dkey-283b1.7)
- skor1b (SKI family transcriptional corepressor 1b)
- smurf2 (SMAD specific E3 ubiquitin protein ligase 2)
- sostdc1b (sclerostin domain containing 1b)
- vwc2l (von Willebrand factor C domain containing 2 like)

Identifier: GO:0030514
Synonyms: down regulation of BMP signaling pathway; down-regulation of BMP signaling pathway; downregulation of BMP signaling pathway; negative regulation of BMP signalling pathway; negative regulation of bone morphogenetic protein signaling pathway; negative regulation of bone morphogenetic protein signalling pathway
Parent terms: is a regulation of BMP signaling pathway; is a negative regulation of transmembrane receptor protein serine/threonine kinase signaling pathway; is a negative regulation of cellular response to growth factor stimulus
Regulates: negatively regulates BMP signaling pathway
